# autosomal recessive nonsyndromic deafness 4

Organism: Saccharomyces cerevisiae S288C
Source: Alliance of Genome Resources disease annotations
Evidence codes: IEA electronic annotation

An autosomal recessive nonsyndromic deafness that has material basis in mutation in the SLC26A4 gene on chromosome 7q22.

Associated genes (2):
- FKH1 (forkhead family transcription factor FKH1): implicated via orthology, IEA based on FOXI1 (Hsa)
- YPR003C (uncharacterized protein): implicated via orthology, IEA based on SLC26A4 (Hsa)

Identifier: DOID:0110498
Synonyms: autosomal recessive deafness 4; AUTOSOMAL RECESSIVE NONSYNDROMIC HEARING LOSS 4; DFNB4; ENLARGED VESTIBULAR AQUEDUCT SYNDROME; FOXI1-RELATED CONDITION; neurosensory nonsyndromic recessive deafness 4
Parent terms: is a enlarged vestibular aqueduct; is a autosomal recessive nonsyndromic deafness
